Organism: Drosophila melanogaster
Source: FlyEnrichr library GO Biological Process GeneRIF Predicted zscore
Set type: genes predicted for the term from their co-expression with genes already linked to it

Genes (121):
- Appl (beta amyloid protein precursor-like)
- Hcs (Holocarboxylase synthetase)
- nwk (nervous wreck)
- ewg (erect wing)
- Pkn (Protein kinase N)
- tau (tau)
- Syn (Synapsin)
- Sidpn (similar to Deadpan)
- Ten-a (Tenascin accessory)
- shi (shibire)
- Tusp (tusp)
- Kap3 (Kinesin associated protein 3)
- Pph13 (PvuII-PstI homology 13)
- unc-104 (uncoordinated-104)
- Mhcl (Myosin heavy chain-like)
- rdgB (retinal degeneration B)
- cpx (complexin)
- Ggamma1 (G protein gamma subunit 1)
- Mctp (Multiple C2 domain and transmembrane region protein)
- Rh5 (Rhodopsin 5)
- Plc21C (Phospholipase C at 21C)
- Lgr1 (Leucine-rich repeat-containing G protein-coupled receptor 1)
- Snap25 (Synaptosomal-associated protein 25kDa)
- trp (transient receptor potential)
- Nf1 (Neurofibromin 1)
- ths (thisbe)
- Nep4 (Neprilysin 4)
- CarT (Carcinine transporter)
- Octalpha2R (alpha2-adrenergic-like octopamine receptor)
- fwe (flower)
- t (tan)
- 5-HT2B (5-hydroxytryptamine (serotonin) receptor 2B)
- norpA (no receptor potential A)
- Synj (Synaptojanin)
- futsch (futsch)
- wnd (wallenda)
- Ank2 (Ankyrin 2)
- Nep3 (Neprilysin 3)
- stmA (stambha A)
- Hs3st-A (Heparan sulfate 3-O sulfotransferase-A)
- Actbeta (Activin-beta)
- ninaB (neither inactivation nor afterpotential B)
- Cadps (Calcium-dependent secretion activator)
- brp (bruchpilot)
- pan (pangolin)
- ninaE (neither inactivation nor afterpotential E)
- rg (rugose)
- Galphao (G protein alpha subunit o)
- CASK (CASK)
- Syt4 (Synaptotagmin 4)
- Dap160 (Dynamin associated protein 160)
- CaMKII (Calcium/calmodulin-dependent protein kinase II)
- Rh7 (Rhodopsin 7)
- Dab (Disabled)
- List (Lithium-inducible SLC6 transporter)
- inaD (inactivation no afterpotential D)
- anchor (anchor)
- nSyb (neuronal Synaptobrevin)
- par-1 (par-1)
- Pka-C1 (Protein kinase, cAMP-dependent, catalytic subunit 1)
- Rbp (RIM-binding protein)
- Syt1 (Synaptotagmin 1)
- Nlg2 (Neuroligin 2)
- slgA (sluggish A)
- Culd (CUB and LDLa domain)
- app (approximated)
- Nrx-1 (Neurexin 1)
- Wdr62 (WD repeat domain 62)
- Lar (Leukocyte-antigen-related-like)
- Pdh (Photoreceptor dehydrogenase)
- Rab3 (Rab3)
- mGluR (metabotropic Glutamate Receptor)
- wrd (well-rounded)
- Synd (Syndapin)
- lqf (liquid facets)
- Mob2 (Mob2)
- repo (reversed polarity)
- Schip1 (Schwannomin interacting protein 1)
- bchs (blue cheese)
- comt (comatose)
- Pde6 (Phosphodiesterase 6)
- chn (charlatan)
- Fbxl4 (F box and leucine-rich-repeat gene 4)
- trpl (transient receptor potential-like)
- stops (slow termination of phototransduction)
- Cow (Carrier of Wingless)
- fred (friend of echinoid)
- Atg1 (Autophagy-related 1)
- unc-13 (unc-13)
- Shal (Shaker cognate l)
- dsb (debris buster)
- per (period)
- sdt (stardust)
- csw (corkscrew)
- Galphaq (G protein alpha subunit q)
- bdl (borderless)
- Alk (Anaplastic lymphoma kinase)
- Lrrk (Leucine-rich repeat kinase)
- wit (wishful thinking)
- dlg1 (discs large 1)
- rut (rutabaga)
- ninaC (neither inactivation nor afterpotential C)
- Aplip1 (APPL-interacting protein 1)
- eys (eyes shut)
- Arr2 (Arrestin 2)
- cpo (couch potato)
- Pur-alpha (Purine-rich binding protein-alpha)
- chp (chaoptin)
- Pcf11 (Pcf11 cleavage and polyadenylation factor subunit)
- Sik2 (Salt-inducible kinase 2)
- inaE (inactivation no afterpotential E)
- Oamb (Octopamine receptor in mushroom bodies)
- Cds (CDP-diacylglycerol synthase)
- lap (like-AP180)
- Ace (Acetylcholine esterase)
- tow (target of wingless)
- Lpin (Lipin)
- RhoGAPp190 (Rho GTPase activating protein p190)
- bun (bunched)
- Gfrl (Glial cell line-derived neurotrophic family receptor-like)
- 2mit (2mit)

Set: diacylglycerol biosynthetic process (GO:0006651)
